Relations of Homo sapiens PPP2CB in MSigDB transcription factor motif sets, through Pathway Commons

PPP2CB has its expression controlled by JUN; STAT1.